# N-methyltransferase activity

Organism: Arabidopsis thaliana
Source: Gene Ontology annotations
Aspect: molecular function
Evidence codes: IBA biological aspect of ancestor

Catalysis of the transfer of a methyl group to the nitrogen atom of an acceptor molecule.

Genes annotated directly (3):
- AT1G73600 (S-adenosyl-L-methionine-dependent methyltransferases superfamily protein): enables, IBA
- PMEAMT (S-adenosyl-L-methionine-dependent methyltransferases superfamily protein): enables, IBA
- XPL1 (S-adenosyl-L-methionine-dependent methyltransferases superfamily protein): enables, IBA

Further genes annotated to more specific terms (87):
- MEA (SET domain-containing protein)
- AT1G55803 (ferredoxin-fold anticodon-binding domain protein)
- AT2G11045 (ATP-binding protein)
- AT5G10910 (mraW methylase family protein)
- SUVH4 (histone-lysine N-methyltransferase, H3 lysine-9 specific SUVH4-like protein)
- EFS (histone-lysine N-methyltransferase)
- AT3G02320 (N2,N2-dimethylguanosine tRNA methyltransferase)
- SUVR2 (SET-domain containing protein lysine methyltransferase family protein)
- PFC1 (Ribosomal RNA adenine dimethylase family protein)
- FIB2 (fibrillarin 2)
- AT4G14000 (Putative methyltransferase family protein)
- PRMT3 (protein arginine methyltransferase 3)
- PLMT (phospholipid N-methyltransferase)
- AT5G52490 (Fibrillarin family protein)
- PTAC14 (plastid transcriptionally active 14)
- DIM1A (Ribosomal RNA adenine dimethylase family protein)
- PRMT7 (protein arginine methyltransferase 7)
- AT5G14530 (Transducin/WD40 repeat-like superfamily protein)
- ATXR6 (TRITHORAX-RELATED PROTEIN 6)
- LSMT-L (Rubisco methyltransferase family protein)
- AT1G55790 (ferredoxin-fold anticodon-binding domain protein)
- AT5G44600 (S-adenosyl-L-methionine-dependent methyltransferases superfamily protein)
- AT5G65860 (ankyrin repeat family protein)
- AT4G13330 (S-adenosyl-L-methionine-dependent methyltransferases superfamily protein)
- AT1G04900 (NADH dehydrogenase ubiquinone complex I, assembly factor-like protein (DUF185))
- SUVR4 (SET-domain containing protein lysine methyltransferase family protein)
- PRMT10 (protein arginine methyltransferase 10)
- LDL1 (LSD1-like 1)
- ATX1
- JMJD5 (2-oxoglutarate (2OG) and Fe(II)-dependent oxygenase superfamily protein)
- SDG4 (SET domain group 4)
- SKB1 (SHK1 binding protein 1)
- AT4G26485 (methyltransferase small domain protein)
- AT5G56075 (methyltransferase small domain protein, putative (DUF2431))
- AT3G20650 (mRNA capping enzyme family protein)
- ASHH1 (SET domain group 26)
- AT1G55800 (uncharacterized protein)
- AT3G07670 (Rubisco methyltransferase family protein)
- AT3G53140 (O-methyltransferase family protein)
- SDG40 (SET domain group 40)
- AT1G24610 (Rubisco methyltransferase family protein)
- SDG37 (SET domain group 37)
- SDG25 (SET domain protein 25)
- ATXR2 (histone-lysine N-methyltransferase ATXR2)
- ASHH3 (histone-lysine N-methyltransferase ASHH3)
- FIB1 (fibrillarin 1)
- SUVH5 (SU(VAR)3-9 homolog 5)
- AT3G28700 (NADH dehydrogenase ubiquinone complex I, assembly factor-like protein (DUF185))
- AT5G25030 (ATP-binding protein (DUF2431))
- AT5G63100 (S-adenosyl-L-methionine-dependent methyltransferases superfamily protein)
- SUVH3 (histone-lysine N-methyltransferase, H3 lysine-9 specific SUVH3-like protein)
- TRM11
- AT3G55080 (SET domain-containing protein)
- AT3G13440 (S-adenosyl-L-methionine-dependent methyltransferases superfamily protein)
- AT3G52210 (S-adenosyl-L-methionine-dependent methyltransferases superfamily protein)
- AT3G28460 (methyltransferase)
- SDG21 (SET domain group 21)
- CLF (SET domain-containing protein)
- AR401 (S-adenosyl-L-methionine-dependent methyltransferases superfamily protein)
- AT5G53920 (ribosomal protein L11 methyltransferase-like protein)
- AT1G01920 (SET domain-containing protein)
- ATXR5 (TRITHORAX-RELATED PROTEIN 5)
- AT5G44590 (S-adenosyl-L-methionine-dependent methyltransferases superfamily protein)
- LDL2 (LSD1-like2)
- SDG38 (SET domain protein 38)
- AT5G15810 (tRNA (guanine(26)-N(2))-dimethyltransferase)
- AT3G56570 (SET domain-containing protein)
- AT5G50110 (S-adenosyl-L-methionine-dependent methyltransferases superfamily protein)
- AT5G56060 (ATP-binding protein, putative (DUF2431))
- PRMT6 (protein arginine methyltransferase 6)
- SDG2 (SET domain protein 2)
- SWN (SET domain-containing protein)
- SUVR1 (histone-lysine N-methyltransferase SUVR2-like protein)
- SUVH7 (histone-lysine N-methyltransferase, H3 lysine-9 specific SUVH3-like protein)
- ASHH4 (histone-lysine N-methyltransferase ASHH4)
- AT3G58470 (nucleic acid binding / methyltransferase)
- PRMT4B (protein arginine methyltransferase 4B)
- DIM1B (Ribosomal RNA adenine dimethylase family protein)
- AT3G56330 (N2,N2-dimethylguanosine tRNA methyltransferase)
- AT5G04610 (S-adenosyl-L-methionine-dependent methyltransferases superfamily protein)
- PRMT4A (protein arginine methyltransferase 4A)
- PRMT11 (arginine methyltransferase 11)
- AT4G35987 (S-adenosyl-L-methionine-dependent methyltransferases superfamily protein)
- AT3G17365 (S-adenosyl-L-methionine-dependent methyltransferases superfamily protein)
- PRMT1A (protein arginine methyltransferase 1A)
- ATX2 (trithorax-like protein 2)
- SUVH6 (SU(VAR)3-9 homolog 6)

Identifier: GO:0008170
Parent terms: is a methyltransferase activity
Child terms with annotated genes: rRNA (adenine-N6,N6-)-dimethyltransferase activity (3); phosphoethanolamine N-methyltransferase activity (3); phosphatidyl-N-methylethanolamine N-methyltransferase activity (1); mRNA 5'-cap (guanine-N7-)-methyltransferase activity (2); phosphatidylethanolamine N-methyltransferase activity (1); nicotinate N-methyltransferase activity (1); rRNA (guanine-N2-)-methyltransferase activity (1); arginine N-methyltransferase activity (12); lysine N-methyltransferase activity (48); protein-L-histidine N-tele-methyltransferase activity (1); protein-glutamine N-methyltransferase activity (4); rRNA (uridine-N3-)-methyltransferase activity (8); rRNA (guanine-N7-)-methyltransferase activity (1); rRNA (cytosine-N4-)-methyltransferase activity (1); tRNA (guanine(10)-N2)-methyltransferase activity (1); tRNA (guanine(26)-N2)-dimethyltransferase activity (3)
